Francisella philomiragia subsp. philomiragia ATCC 25017: curated Gene Ontology annotations
Source: UniProt-GOA
Evidence codes: IDA direct assay; ISS sequence or structural similarity

glycerol metabolic process (biological process, GO:0006071)
- glpK (Glycerol kinase): involved in, ISS

peptide metabolic process (biological process, GO:0006518)
- Fphi_1647 (L-amino acid-D/L-Glu epimerase): involved in, IDA PMID:22392983

glycerol kinase activity (molecular function, GO:0004370)
- glpK: enables, ISS

magnesium ion binding (molecular function, GO:0000287)
- Fphi_1647: enables, IDA PMID:22392983

protein homodimerization activity (molecular function, GO:0042803)
- hemF (Oxygen-dependent coproporphyrinogen-III oxidase): enables, ISS

racemase and epimerase activity (molecular function, GO:0016854)
- Fphi_1647: enables, IDA PMID:22392983
